# Klatskin tumor

Organism: Homo sapiens
Source: Enrichr library Rare Diseases AutoRIF Gene Lists
Set type: genes associated with a disease
Resource: https://amp.pharm.mssm.edu/geneshot/

Genes (103):
ABO, ABR, ADM, AFP, AGA, AIP, ALB, ANG, ANGPT1, ANGPT2, APC, APCS, AQP1, AVP, BAD, BAP1, BCR, BRAF, CCS, CD14, CD68, CD79A, CDH1, CDX2, CEACAM5,
CHIA, COIL, CPS1, CRP, CUL4A, CXCR4, DUSP1, ECD, EGFR, EPCAM, GAA, GAN, GEM, GPT, HCCS, HES1, HGF, HIF1A, HK1, HP, HPD, IDH1, IL33, INHA, ITCH,
KIT, KRAS, KY, MACC1, MBD1, MBD2, MECP2, MKI67, MMP7, MMP9, MOS, MSC, MUC1, MUC2, MUC5AC, MUC6, MVD, MYC, NCAM1, NFE2L2, NODAL, NRAS, PCCA, PDX1, PIWIL2,
POR, PRDX1, PTS, PVR, RAN, RASSF1, REN, RHD, RHO, RIOX2, RPE, RUVBL1, S100P, SDC2, SMAD4, SPARCL1, TCF4, TGFB1, TLE5, TNR, TOP2A, TP53, TTR, UBC, URAHP,
WNT2, WNT3, ZEB1
